Set: cerebrovascular disease
Species: Homo sapiens
Database: Harmonizome dataset DISEASES Text-mining Gene-Disease Association Evidence Scores
Description: An artery disease that is characterized by dysfunction of the blood vessels supplying the brain. (Human Disease Ontology, DOID_6713)
Set type: disease
Association: gene-disease associations from automated text-mining of biomedical literature
Measurement: association by text-mining

Genes (1511):
PLAT, ACE, CRP, APOE, MTHFR, F5, F2, MMD, ALB, NOTCH3, PLG, MMP9, SERPINC1, NOTCH4, REN, RBFOX3, VWF, BDNF, INS, ITGA2B, F3, CASP3, NOS3, SELP, PDE4D,
PROS1, S100B, IL6, SOD2, DCX, SERPINE1, NPPA, AFG2A, F7, ICAM1, TNF, GFAP, ALOX5AP, SLC12A3, APOB, ERCC6L, TSPAN10, IL1B, ASPSCR1, EDN1, COG2, AKT1, MLX, BCHE, ERG,
NES, TFPI, AMH, DECR1, PTGS2, CLDN5, NGB, OCLN, ADAMTS2, MMP2, TNNT2, AQP4, ACHE, MAP2, MRS2, CCM2, RTN4, PLA2G7, HMGCR, LPA, APOA1, ASIC1, PPBP, DNTT, BAX,
AIF1, KNG1, GPX1, PARP1, KCNJ13, PPP1R12A, THBD, GPX4, GPX5, F8, SELE, HMOX1, CCL2, NGF, F2R, ENO2, NOTCH1, CAT, PON1, VCAM1, KRIT1, AGT, GDNF, EDA, DNAH8,
PF4, ADM, HSPA4, CST3, MGAM, NINJ2, FGF2, IGF1, PLA2G1B, INA, JUN, PPARG, SLC1A2, MAPT, APOH, GRIN2B, F10, AVP, ANGPT1, MPO, GLA, PANX1, NPPB, HIF1A, EPHX2,
ITGA2, CPB2, MBP, EDNRA, CYP2C19, TNNI3, VEGFA, LEP, LATS2, BCO1, GAP43, GP6, TLR4, CBS, AIFM1, FGB, TTR, PDCD10, SYP, PRKCH, HMGB1, TJP1, KCNMA1, VKORC1, PCLAF,
CREM, NPY, CD40LG, COPS2, ESR1, TSPO, CREB1, MMP3, FOS, COL4A1, ITGB3, ATP12A, ATP4A, NFE2L2, HBA2, LMNA, SP6, ACTA2, PTP4A1, POMC, OR10K2, NPR1, IL31RA, ACE2, GUCY2C,
IRX2-DT, ADRB1, ITGAM, CXCL12, TAC1, AGTR1, PER1, PROCR, CD68, PTGS1, TGFB1, RTN4R, IL1RN, GTSE1, EPO, SERPINF2, HABP2, TRPM4, PRRC2A, ACSL1, MAPK8, RRBP1, IL10, TIMP1, XRCC6,
LDLR, FTH1, TF, NPS, APP, FTL, SERPIND1, F12, TAP1, ADAMTS13, NOX4, CHAT, EPOR, NOS2, FBL, CD34, NDUFS7, AGER, EPHA4, RETN, CYGB, CD36, HBA1, CD79A, PDE5A,
HPR, OR10T2, PON2, SLC25A16, RGMB, CD59, ABCC8, GRIN2A, SMUG1, HP, PTGES, UBR5, ADRB2, CYP11B2, APOA5, PPARA, TREX1, CNR1, ANXA5, OR4F29, FGA, NOX1, GOT2, CALM1, FBLL1,
BMP7, ETV3, SPP1, DLG4, BCL2L1, COG4, MALL, MARK3, NR3C2, MIXL1, ASRGL1, KDR, MMP1, GGT1, PPIG, PGRMC1, AAAS, FN1, CALM3, CALM2, GPANK1, CYP4F2, COX5A, MTR, MPIG6B,
OR10K1, GJA1, TH, FABP3, PTH, PROC, BBS2, GET4, SIRT1, MYO5A, PIK3C2A, EFS, OR10R2, GSR, GNB3, SELENBP1, CAST, MAP3K11, KCNK17, CCNA2, FGD1, LDB3, CD63, ELP1, DPYSL2,
CD4, CETP, FUT2, TNFRSF11B, NALF2, DLL1, TRPM7, IARS1, CARD17P, CYP2C9, MYO6, NOS1, F13A1, TAMALIN, BDKRB2, TBXA2R, SLC8A1, CALCA, SRC, VEGFB, TLR2, PSEN1, TES, CYBA, F9,
LOX, TBXAS1, SCAI, ELOVL6, ADORA1, TNFRSF12A, TP53, HTR1A, PTH1R, DPP4, MGP, KIF6, STAT3, NPTX2, P2RY1, LBR, AOC3, ANGPT2, PTDSS1, GRM1, CX3CR1, ZFHX3, CXCL8, MAPK3, SLC1A3,
TCERG1, MMP12, AHSG, CCR2, NSD2, POU2F3, LRP5, WIPF2, NCAN, GOLPH3, EMG1, FEV, CDK5, CD1C, DNAJC22, BECN1, CTSB, PTGIS, SCARB2, CASP9, POLG, TSKU, DAND5, GOT1, HDAC9,
TNFRSF1A, CASP8, TRH, FGG, ADD1, NCR3, PLAU, AHR, ESR2, PROM1, ECE1, CP, CDH5, SLC6A4, F11R, GRIN2C, MMP8, NTF3, HLA-DOB, ADCYAP1, LPL, BEND5, GRK2, NAA50, BMP2K,
SCARB1, PCSK9, MB, GCG, PGF, MAP4, SPSB1, GPX3, NDUFS4, P2RX7, SP8, INTS11, PER2, ELANE, OR6B2, PROZ, ALPL, FLVCR2, ALPP, DUOX1, KMT2A, FABP2, ERAS, WASH7P, ALPG,
HSPA1A, NAMPT, COL14A1, ARL2BP, WASHC1, ABCB1, WASH6P, SLC8A2, NDUFS3, LY96, BCL2, CNOT2, ADGRA2, PTGIR, LGALS2, RER1, FOXJ2, CD40, OLR1, SERPINB1, NONO, EED, ALOX5, F11, IDE,
MAPK14, LCN2, GPR25, PVALB, VPS13D, MTOR, MAG, SNRPD1, WDR20, CX3CL1, ADCY2, CA4, KLK1, CXCR4, MAP1B, ARHGEF10, MAOB, TJP2, TIE1, MYH6, UCP2, MME, BRAP, SELL, PRCP,
ESAM, GP1BA, CHRNA4, VSNL1, OR2D2, CAMK2G, SYN1, DUOX2, OLIG2, BNIP3, TIMP2, GCLC, PDYN, ABCA1, NF1, KCNK6, FUT3, SMOX, PON3, FBXL20, MVD, PRSS21, THBS1, C5AR1, TXN,
ACVRL1, ARRB1, DBH, CXCL1, FASLG, LDB1, RAC3, COL3A1, PTCH1, ARL6IP5, EXOC2, ABCG5, SOD3, SLC17A7, RAC1, OLFML3, CDKN2A, MAD2L2, GHRL, SST, LTA, VASP, PRB3, VIM, SLC1A4,
PHLDB2, SEMA6C, CS, ENG, RCOR1, CA1, PPAN, LTA4H, APOC3, ENDOG, NOG, CNTF, FLT1, AMBP, SLC7A11, PTGDS, MDK, STK24, FICD, ZBTB48, PTEN, FBXO2, APOA2, HSPD1, SELPLG,
BACE1, RNF213, NEFH, CCL3, PLN, PER3, TRIM65, NTS, CYP2J2, FBXL15, IGLV3-9, FOLH1, GRIA1, FGF1, DNM1L, MMP13, ALOX15, INTS9, VIP, COL18A1, KCNK4, SMPD2, RBPJ, HAND1, LTC4S,
IL1A, TRIM37, F13B, OR13J1, ADAM17, KCNJ11, CADM1, HPSE2, CYP4A11, CYP3A4, OMG, GLUL, MMP14, P2RY12, RELA, STIM1, SELENOS, ADD3, GRM5, CRH, LLGL2, HSPA5, PIGA, NEDD4L, GSTA4,
CA2, TRPV1, CRLF1, PLCH2, GSTA1, METRN, PNMT, NR3C1, NGFR, BHMT2, IGLV3-10, AOC2, GLB1, ANG, NFKBIA, ALOX15B, NRGN, IGLV2-14, BDKRB1, KCNK9, ANXA2, STXBP5, PARK7, KCNJ8, ORAI1,
MIB2, ROCK1, STK25, ARL6IP6, NPPC, TTC7B, PIDD1, FTCD, DDIT3, MAPDA, HSPA12B, GRN, SHD, HHAT, GSTA3, MON1A, GSTA2, ROCK2, GSK3B, TFRC, HPX, GSN, KLHL17, CAPN2, MTRR,
FOSB, PARG, WRAP73, KLKB1, PEG3, MRI1, CALB1, SRI, NEFM, COLQ, DHRSX, POLE4, TMEM123, LRRC8B, DDAH1, ADAMTS18, CTNNBIP1, SAA1, CLNK, ROCK1P1, SUMO3, PSMA6, KALRN, JAG1, GAPDH,
NMT1, CCL5, MMP10, TAT, ASIC2, BGLAP, NHS, SERPINA5, SCGN, ABCC6, CSN1S1, SLC35F3, POLB, MEF2A, UBC, RERE, HNRNPA1P4, ALOX12, MCEMP1, MYH15, EDN3, SUMO2, UTS2, MAP3K5, RDH11,
AGTRAP, SLC2A1, GAS6, SLC1A7, NR1H4, NLE1, AMY2A, POLE3, NCBP1, SLC6A1, ACRV1, RPS27A, PICK1, SHBG, CAPN15, NPEPPS, CSF3, PITX2, PLBD1, SYS1, MOG, ADAM11, CARTPT, JMJD6, MIF,
IGLV2-8, SP9, NRG1, TK2, GLP1R, ROM1, ODC1, CTF1, GRAMD2B, NLRP12, APOC1, HVCN1, SGK1, ITGAL, GAMT, MARS1, BCL2L11, FSTL4, G6PD, ADRA1A, SREBF2, KEAP1, CHIT1, AMT, S100A9,
CCDC27, MYRF, NPR3, MCHR1, ZCCHC7, CA6, NTN1, LIPG, GRIN1, MEMO1, NEUROG2, APLNR, CFAP90, PLA2G2A, MYO1B, GABRD, REL, OR2T12, IGFBP3, RICTOR, CSF2, KCNN3, KCNK3, MRC1, RIPK1,
BMP8B, DNM2, LEPR, WDFY2, TNFSF4, TIAM2, TP63, ACAP3, KCNK2, SERPINE2, ADIPOQ, EDNRB, PMM2, CHST13, HEG1, KCNQ2, STAT1, UBB, EIF2AK3, REST, PLIN1, NADK, SLC23A2, TNFRSF19, FLT4,
DSC3, KLK15, RCHY1, UNC5B, FOLH1B, PDGFB, TIMP4, LGALS3, FYN, GDF15, UBE2K, KARS1, CR1, KCNN4, NANOG, CST7, KIF1B, IKBKG, KL, ABCB6, NEUROG1, ADORA2A, TNFRSF1B, NTSR1, TNFRSF4,
LDB2, HCRT, FBXO17, EGR1, FAAH, FBXW2, TOP3A, TRAK1, JAK2, CTSC, SERPING1, PITX1, GUCY1A1, HTRA2, ADK, UCN, SIRT2, MEGF6, KMO, MBTPS1, C11orf40, GSTM2, GRIA2, IFT122, CCR5,
IGLV1-50, CMA1, ABCG8, NDFIP1, SEBOX, TLN1, METTL18, CLPS, PFKM, PCNA, RRM2, SRR, SDF4, APOD, IL18, PHF1, GJB6, EDC3, UNG, FOXP3, C1QTNF5, INSR, FABP4, PRKG1, IGLV5-52,
CACNA1B, SAMD11, ATP6V0D1, MYO1C, CXCL2, MASP2, C3, SMTNL1, GREM2, TIMM8A, COL4A2, HLA-C, CUTA, AGTR2, MOB4, HAS1, TXNDC9, NEDD4, KCNQ4, ADAM10, CLCN6, MYH10, ARG1, ADAMTS20, PRKCZ,
SLC5A8, SLC17A4, GRM2, PTPRZ1, GPR171, DIABLO, TCN2, MYEF2, SIX6, CDK11A, OR10A4, RFXANK, MRPS7, FCF1, SCUBE1, NCAM1, ITGB2, GRIK1, SIRPA, PDE4A, AKR1D1, TRIP12, RGS5, TNNI1, GLS2,
PAPPA, CASK, CYP2D7, IRF6, PTGER4, FAU, PNP, IGLV6-57, BBC3, CPNE4, OR4N4, SLC9A1, LRBA, HSD17B10, LCK, RIPK3, HLA-DQB1, SPTA1, ATP11A, LRRFIP1, UST, RBM41, SLC35E2B, TREM2, HBB,
RD3, SLC25A1, CYP2D6, ANXA4, FAM131C, TRAPPC9, ADA2, GBE1, CALCRL, STRN, HLA-DMA, CYP11B1, SERPINI1, IVD, CAMP, LIG3, TRPV4, CELSR1, MAP6, HAND2, MAPK9, MTHFD1, NDUFB11, RPS19, CLEC16A,
MYOCD, BCAN, XYLB, CARD16, S100A8, ECE2, KCNK10, TMBIM6, MTTP, CORT, STARD8, MRAS, APAF1, TACR1, ATF4, MYD88, SIRT5, GSTO1, KCNQ3, CMAS, NOXA1, SULT2A1, DNAJB13, PRDX1, GSTM1,
GNLY, ATE1, FRG2, TEX2, XIAP, TNKS, MAEA, EGLN2, IL2, CYP46A1, SH3BP5, TAS1R1, HSH2D, GPER1, ATP1A1, CSN3, FLNA, SPHK2, LST1, NNMT, BMP2, CRYAB, TPRG1L, H6PD, CASKIN1,
LARGE1, PRDX5, SOX2, ANXA1, CTPS1, FBXW10B, ENPP1, NSF, SH2D2A, TXNL1, SPTBN5, IRF3, AQP1, PPP1R15A, PRNP, GPR17, NOVA2, CFAP251, SLC17A6, YWHAG, SRMS, CXCL10, PPIF, CNP, CFD,
SLC17A3, GNB1, ACTB, PLEKHN1, PTPA, TGM2, FMO3, LHFPL5, JPT1, A1CF, BSG, RFX1, HES2, PARP2, MAP3K12, CILK1, GJA5, SLC22A8, CD163L1, PPARD, PPP3R2, PAPLN, OR51B5, MRPL38, SOCS3,
CLCN3, MYH9, NLRP1, AAK1, EZR, PLA2G10, NAAA, EGFL7, SYK, SRA1, NPAS4, EFNA5, P2RY10, CAV1, PHYHIPL, INPP5D, PWP1, PPP3R1, PYGL, IL20RA, MYLK, ELAVL3, SCPEP1, NOC2L, SZRD1,
PDXK, MAPK10, C3AR1, GHRH, CD163, PRTN3, GRIN3A, PALM, PIR, ADRA1B, ACKR5, ADH1B, ARHGEF1, RAP1B, RAC2, PAOX, NR1I3, ATP8B4, MTF1, DAPK1, MPLKIP, IDO1, NT5E, ITM2C, RAMP3,
SLC25A27, MMP25, MEF2C, GRIK2, DGKZ, DES, ZNF608, MMP7, SERF1A, SERF1B, SIRT6, SLC30A1, HFE, IMPA1, ITM2B, MANEAL, MAP2K7, CRHR1, USF1, PENK, PEX10, GNPNAT1, CDSN, PGBD1, EDIL3,
FUBP3, GPS1, EFNA3, CAMK2A, BLVRA, AURKC, ZMYM5, ECI2, PSRC1, LMTK1, CMC4, CTSH, PCMTD1, CAGE1, MIA3, CRABP1, PCNT, LAX1, FUT7, CANX, IGHV3-30, STX4, PNMA2, VAV3, MTHFD1L,
DEGS2, ZNF85, PCDHA10, CARD14, TNFSF14, RPTOR, ACADS, SERPINA1, FERMT2, CHAC1, IGLL5, SDR9C7, LIMK1, COX6B2, SRP72, SOCS2, MON2, MPL, DCAF6, OSBPL9, B4GALNT2, RAI1, ADGRL4, STK3, PNKD,
CD22, EIF2AK4, NCOA1, SERINC1, TNFRSF25, TSPAN5, PSEN2, SLC39A2, CLASP2, NAA10, KIFBP, CROCC, CHRM1, SERPINA12, OTOR, CDC123, LILRB1, STK26, SCAND2P, PIGZ, TIMM13, SERINC2, NPY5R, ARRB2, CAMK1D,
COL4A3, PDCD11, S100A10, FIP1L1, FBN2, CLEC3A, SCO2, ACO1, CLEC2B, ZAP70, MAPK1IP1L, RPGRIP1L, IQSEC1, ELN, KLHL21, CLEC10A, GAA, ARHGAP32, ABAT, APLP2, PCMT1, ARR3, SOX17, TAOK1, POFUT1,
ANGPT4, IHH, ARHGEF3, HSPB1, MFAP4, AGMO, AKT3, SLC22A6, FUCA1, RFX5, BMP6, NOTO, MANF, KCNA6, COX4I1, AAMP, SRCAP, IL13RA1, DHCR24, NAPEPLD, OR2Y1, TCHH, PASK, ANGPTL1, ALG6,
MAP9, SNAP25, IL12A, TBX3, AOPEP, PTK2B, KLF12, GADD45B, ADNP, GUCA2A, HPCA, IL32, CCL4L2, KAT7, RETREG1, FCN3, CCL4L1, ARHGEF11, VAV1, SUGP1, PKD1, PGC, STAM, KLRC2, FBXO44,
ADAM15, FGF12, NCF4, GET1, AANAT, GIPC1, COL6A1, ABRA, SLC18A3, PALLD, PCM1, TNMD, FGF13, C9, MARCHF7, MFGE8, KLK6, LPAL2, CCNDBP1, SSTR1, ACAA2, FCN2, MT2A, ADRA1D, RBP4,
P4HB, CDR2, ATF3, HCN1, TSPAN8, DR1, JDP2, XDH, CDKN2B, FKBP1A, CNST, THEM5, KLF15, PTPN12, SERP1, HSPG2, PKD1P6, ADGRE1, FXYD3, PTPRD, NEFL, ITGA9, CIB1, GJA4, IGHA1,
OAZ3, EPHB2, PRDM6, PRAMEF12, ATG4C, COL1A2, C5AR2, DMRTA1, RSPO1, ADAM8, MAN2C1, TFCP2, SLC6A6, PEX14, HDC, PIKFYVE, PEPD, RNPEP, VGF, CA3, BRD7, VIPR1, A1BG, SEC24B, CRYBB2,
PDGFRA, CLDN11, STK39, SHKBP1, CHGA, DAB2IP, EIF2S1, CASP2, IL4R, FGF17, DIP2A, EPB41, MT3, NDST1, CSMD1, AZGP1, ZKSCAN7, HCN2, CENPV, TNFRSF13B, NTM, MLYCD, VCAN, MIR133B, BLOC1S6,
BLMH, GBP2, CHGB, SCG5, ACOT13, HTR2C, RNF34, CNBP, HDAC8, CBL, LGALS3BP, KLK5, SEPTIN12, KLK10, GALK1, COPS3, CCN4, SEPTIN4, COG1, KLF2, SPAG1, BAD, ZIC2, COL6A2, ICAM5,
AMD1, MEFV, SGCE, GP2, KLK8, CCL8, ADAMTS1, SAMHD1, CES1, IL12B, CCL7, CD19, CELSR2, RARA, TXN2, COL1A1, PDGFD, TIMP3, HGF, AKAP10, SEPTIN10, GALT, SDHAF2, FOXO4, VCL,
PDGFRB, CKB, HSF4, GRAP, PML, SAR1B, SIX3, LDHA, NFKB1, HTN3, CCNE1, DSP, IGHV5-51, TGFBR1, S100A12, HSD11B1, SSTR2, AKT2, WNT1, TXNRD1, CKM, PTTG1, PLIN2, GC, HK1,
CTSG, MIR145, ACO2, PKLR, IL10RA, JAZF1, GPC3, CALCR, SKAP2, ITLN1, TXNRD2, IGF2R, LYN, CACNB2, PRAMEF20, TGM4, C4A, RBBP8, CNMD, TOMM40, MICA, HMGB3, ADAM9, HNRNPK, TBCA,
TSHR, CRYGD, KIR3DL1, KLF11, GHR, SMARCA4, ROS1, IL20RB, SREBF1, IMMT, CFP
